Organism: Homo sapiens
Source: ChEA3, Enrichr query co-occurrence library
Content: the 300 genes that most often appear with the factor in gene lists submitted for enrichment analysis

Co-occurring genes (289):
SLC6A2, FOXB1, PITX2, PAX2, DMRTA2, OTP, FOXE1, PAX9, BARHL2, EN2, ONECUT2, GBX2, UNCX, FEZF2, IRX4, ALX4, BARX1, EVX2, PRDM13, ONECUT1, LHX5, EBF2, INSM1, LPAR1, PAX6,
EOMES, SIM2, EN1, LHX2, SOX1, TBX15, IRX3, FOXD3, FOXL2, GATA4, VAX1, LHX1, PAX1, GSC, OTX2, OLIG2, LBX1, OTX1, OLIG3, MSX2, POU4F2, FOXF2, MNX1, SKOR1, NR2E1,
MAFB, EVX1, FOXG1, SOX17, SIX3, FOXC2, OSER1, PAX3, DLX1, PAX7, PTF1A, EMX1, TBX2, SP8, FOXQ1, LMX1B, HOXD9, GSX1, LHX8, DBX1, SOX14, TLX3, SIX6, POU3F3, GDF6,
FEZF1, TBX5, DLX2, PAX5, FOXA1, ATOH1, HMX3, FOXF1, SP9, GATA2, RFX4, ZIC5, GDNF, SIX2, PRDM6, TLX1, GAD2, NR5A1, HOXD11, PHOX2B, HAND2, SALL1, HAND1, WT1, BHLHE22,
ZIC1, TBX4, SALL3, LHX9, HMX1, SATB2, GATA3, TBX18, TWIST1, KCNMA1, TBX3, SIM1, POU4F1, TFAP2A, NR2F2, PITX1, GFI1, TAL1, POU3F1, MSX1, EBF3, PRKRA, MECOM, COL2A1, HOXC4,
FOXA2, POU3F2, FOXI2, CBLN1, TBX20, ALX1, MEIS1, TAC1, TWIST2, IHH, DLX5, IRX1, CYP26A1, NPY, HOXD13, MOCOS, ISL2, HOXC9, GDF7, PDGFRA, DLX6, BCL11B, SIX1, OSR2, TFAP2C,
FEV, HOXD12, TSHZ3, MAF, SLC18A3, BARHL1, SP5, LHX6, HIC1, VSX2, FOXC1, PCDH8, SOX21, EMX2, NEFM, ZIC2, GATA6, MSC, ZIC4, ADCYAP1, PRDM14, LMX1A, C1QL2, LHX4, HOXD10,
NEUROG2, AURKB, HS3ST3B1, FOXD4, SOX9, SOX11, HOXC10, SHOX2, SHH, BARX2, BCL11A, POU4F3, TCF21, TBX1, CACNA1A, NXPH1, ISL1, EGR3, HOXC13, GALR1, PDHX, MKX, GFRA1, FZD10, EGR4,
FLI1, ZBTB16, RYR2, OLIG1, HOXA10, TLX2, ONECUT3, ASCL1, KLRG1, HOXD3, HOXD8, PCDH10, GSX2, SOX2, VGLL2, DLX4, HOXB13, NRN1, HOXC6, EFNA5, ADRA2A, CHST8, HMX2, IRX5, EBF1,
HOXB3, NEUROG1, PDE10A, ECEL1, CASZ1, HOXA13, IRX2, CYP1B1, ESRRG, HHAT, PXDN, HOXB8, FOXD1, PCDH17, TFAP2B, NR4A2, FOXE3, CDX2, NTRK2, WNT10A, SYT2, CHD6, DLGAP2, SMOC2, DMRT3,
ADRB1, HOXA7, NHLH2, ADRA2C, SHISA3, HOXA9, PRDM12, GREM1, BHLHE23, KLF4, BSX, TMEM132E, TBXT, BMP7, ASIC2, ACTA1, NEUROD2, MRTFA, PCDH7, HOXA4, FGFR2, NTN1, HNF1B, KCNN2, HHEX,
NFATC1, IGSF21, PRDM16, LHFPL3, HOXB9, LGALSL, SORCS3, HOXA11, FOXL1, RUNX3, NPTX2, NTF3, SKOR2, CDH19

Transcription factor: FOXB2 (forkhead box B2)
